RP11-486B10.3
Homo sapiens, miEAA, NPInter mature

microRNAs (9):
hsa-miR-155-3p, hsa-miR-4644, hsa-miR-149-3p, hsa-miR-145-3p, hsa-miR-494-3p, hsa-miR-218-1-3p, hsa-miR-613, hsa-miR-382-5p, hsa-miR-1224-3p
